Relations of Homo sapiens NEU2 in curated interaction databases, through Pathway Commons

NEU2 interacts with ADIPOR2 (BioGRID) [PMID 33961781]; ALKBH3 (IntAct/BioGRID) [PMID 26186194, 28514442, 33961781]; ANXA9 (BioGRID) [PMID 33961781]; ATP6AP2 (BioGRID) [PMID 33961781]; ATP6V1C2 (BioGRID) [PMID 33961781]; CAPZA2 (BioGRID) [PMID 33961781]; CCDC51 (IntAct/BioGRID) [PMID 28514442]; CCR1 (BioGRID) [PMID 33961781]; CDK6 (BioGRID) [PMID 33961781]; CSGALNACT1 (BioGRID) [PMID 33961781]; CWF19L2 (IntAct/BioGRID) [PMID 26186194, 28514442, 33961781]; CYSRT1 (IntAct/BioGRID) [PMID 32296183]; DHRS12 (BioGRID) [PMID 33961781]; FAM217B (IntAct/BioGRID) [PMID 26186194, 28514442, 33961781]; FBXL4 (IntAct/BioGRID) [PMID 28514442, 33961781]; FOS (BioGRID) [PMID 33961781]; HEPN1 (BioGRID) [PMID 33961781]; IL31RA (IntAct/BioGRID) [PMID 28514442, 33961781]; KDELR2 (BioGRID) [PMID 33961781]; KEAP1 (IntAct/BioGRID) [PMID 26186194, 28514442, 33961781]; KIAA1671 (IntAct/BioGRID) [PMID 26186194, 28514442, 33961781]; KLHL24 (BioGRID) [PMID 33961781]; KLHL8 (BioGRID) [PMID 33961781]; LONP2 (BioGRID) [PMID 33961781]; MCM2 (BioGRID) [PMID 25963833].
NEU2 interacts with MRPL38 (IntAct/BioGRID) [PMID 28514442]; NOSIP (IntAct/BioGRID) [PMID 26186194, 28514442, 33961781]; NOTCH2NLA (IntAct/BioGRID) [PMID 25416956, 25910212]; NOTCH3 (IntAct/BioGRID) [PMID 26186194, 28514442, 33961781]; OR2A4 (BioGRID) [PMID 33961781]; PEMT (BioGRID) [PMID 33961781]; PEX14 (IntAct/BioGRID) [PMID 26186194, 28514442, 33961781]; PEX5 (IntAct/BioGRID) [PMID 26186194, 28514442, 33961781]; PLD5 (BioGRID) [PMID 33961781]; PTDSS1 (BioGRID) [PMID 33961781]; PYHIN1 (IntAct/BioGRID) [PMID 26186194, 28514442]; RPN2 (IntAct/BioGRID) [PMID 28514442, 33961781]; RPS4Y1 (BioGRID) [PMID 33961781]; SF3A2 (BioGRID) [PMID 33961781]; SOX2 (BioGRID) [PMID 34732716]; SSUH2 (BioGRID) [PMID 33961781]; ST6GALNAC6 (BioGRID) [PMID 33961781]; STX17 (BioGRID) [PMID 33961781]; SYT5 (BioGRID) [PMID 33961781]; TBC1D22B (IntAct/BioGRID) [PMID 28514442, 33961781]; TBC1D4 (BioGRID) [PMID 33961781]; TFAP4 (IntAct/BioGRID) [PMID 26186194, 28514442, 33961781]; TIFAB (IntAct) [PMID 32101751]; ZMAT4 (IntAct/BioGRID) [PMID 28514442]; ZWINT (IntAct/BioGRID) [PMID 26186194, 28514442, 33961781].